Compounds and their targets, Probes & Drugs
Organism: Homo sapiens
Each line gives the genes, then the name.

ADORA2A (biochemical pActivity 5.22) -> PD243504
ADORA2A (biochemical pActivity 5.26) -> REGADENOSON
ADORA2A (biochemical pActivity 5.3); ADORA2B (biochemical pActivity 5.3); ADORA1 (biochemical pActivity 5.0) -> PD179182
ADORA2A (biochemical pActivity 5.36); ADORA1 (biochemical pActivity 7.51); ADORA3 (cellular pActivity 6.39) -> PD186862
ADORA2A (biochemical pActivity 5.37); ADORA1 (biochemical pActivity 5.48) -> PD182487
ADORA2A (biochemical pActivity 5.39); ADORA1 (biochemical pActivity 4.92); ADORA2B (cellular pActivity 5.02) -> N-Propargyltheophylline
ADORA2A (biochemical pActivity 5.43); ADORA1 (biochemical pActivity 5.5) -> PD092780
ADORA2A (biochemical pActivity 5.46) -> N6-(4-Hydroxybenzyl)adenosine
ADORA2A (biochemical pActivity 5.48); ADORA1 (biochemical pActivity 5.38) -> PD181274
ADORA2A (biochemical pActivity 5.5) -> PD179451
ADORA2A (biochemical pActivity 5.51); ADORA1 (biochemical pActivity 6.58); ADORA3 (antagonist; biochemical pActivity 8.3) -> [3H]PSB-11
ADORA2A (biochemical pActivity 5.52); ADORA1 (biochemical pActivity 5.43) -> PD092782
ADORA2A (biochemical pActivity 5.54) -> PD182038
ADORA2A (biochemical pActivity 5.64); ADORA1 (biochemical pActivity 7.5); ADORA3 (biochemical pActivity 7.09; cellular pActivity 7.09) -> LUF-5417
ADORA2A (biochemical pActivity 5.7); ADORA2B (biochemical pActivity 5.7); ADORA1 (biochemical pActivity 7.98) -> APAXIFYLLINE
ADORA2A (biochemical pActivity 5.7); EIF2AK4 (activator) -> NPX800
ADORA2A (biochemical pActivity 5.72) -> PD179445
ADORA2A (biochemical pActivity 5.72); ADORA3 (biochemical pActivity 6.17; cellular pActivity 6.17); ADORA1 (biochemical pActivity 7.12) -> LUF-5433
ADORA2A (biochemical pActivity 5.75); ADORA1 (biochemical pActivity 5.16; cellular pActivity 5.1) -> PD218387
ADORA2A (biochemical pActivity 5.76); ADORA1 (biochemical pActivity 5.94; cellular pActivity 9.2) -> PD183102
ADORA2A (biochemical pActivity 5.85); ADORA1 (biochemical pActivity 5.58) -> PD179177
ADORA2A (biochemical pActivity 5.92) -> PD242936
ADORA2A (biochemical pActivity 5.92); ADORA2B (biochemical pActivity 5.92); ADORA1 (biochemical pActivity 7.92) -> FK-838
ADORA2A (biochemical pActivity 5.96); ADORA1 (biochemical pActivity 5.46) -> PD092774
ADORA2A (biochemical pActivity 6.0) -> PD179446
ADORA2A (biochemical pActivity 6.0) -> PD217877
ADORA2A (biochemical pActivity 6.0); ADORA1 (biochemical pActivity 7.06); ADORA2B (cellular pActivity 8.13) -> PD091687
ADORA2A (biochemical pActivity 6.02); ADORA1 (biochemical pActivity 5.83; cellular pActivity 7.3) -> PD183156
ADORA2A (biochemical pActivity 6.05); ADORA1 (biochemical pActivity 5.75) -> PD092772
ADORA2A (biochemical pActivity 6.1) -> PD180291
ADORA2A (biochemical pActivity 6.11; cellular pActivity 6.56); ADORA1 (biochemical pActivity 6.96; cellular pActivity 5.64); ADORA2B (cellular pActivity 8.92) -> PD091725
ADORA2A (biochemical pActivity 6.16; cellular pActivity 4.95) -> PD092338
ADORA2A (biochemical pActivity 6.17; cellular pActivity 6.57); ADORA2B (cellular pActivity 8.04) -> PD091703
ADORA2A (biochemical pActivity 6.18); ADORA1 (biochemical pActivity 8.71) -> N6-Cyclohexyladenosine
ADORA2A (biochemical pActivity 6.18; cellular pActivity 7.54) -> A2AR-antagonist-1
ADORA2A (biochemical pActivity 6.21); ADORA1 (biochemical pActivity 5.88); ADORA2B (biochemical pActivity 5.75) -> GNF-PF-2700
ADORA2A (biochemical pActivity 6.22); ADORA1 (biochemical pActivity 6.57) -> PD093867
ADORA2A (biochemical pActivity 6.26) -> SKOG102
ADORA2A (biochemical pActivity 6.29); ADORA1 (biochemical pActivity 8.03); ADORA2B (biochemical pActivity 5.91) -> PD243239
ADORA2A (biochemical pActivity 6.2; cellular pActivity 7.16); ADORA1 (biochemical pActivity 6.25; cellular pActivity 5.64); ADORA2B (cellular pActivity 9.1) -> PD091719
